# positive regulation of termination of RNA polymerase II transcription

Organism: Candidozyma auris
Source: Gene Ontology annotations
Aspect: biological process
Evidence codes: IEA electronic annotation

Any process that activates or increases the frequency, rate or extent of termination of RNA polymerase II transcription.

Genes annotated directly (1):
- GLC7 (type 1 serine/threonine-protein phosphatase catalytic subunit GLC7): acts upstream of or within, IEA

Identifier: GO:1904595
Synonyms: positive regulation of RNA 3'-end formation by RNA polymerase II; positive regulation of RNA polymerase II transcription termination; positive regulation of transcription termination from Pol II promoter; positive regulation of transcription termination from RNA polymerase II promoter; up regulation of RNA 3'-end formation by RNA polymerase II; up regulation of RNA polymerase II transcription termination
Parent terms: is a positive regulation of termination of DNA-templated transcription; is a regulation of termination of RNA polymerase II transcription
Regulates: positively regulates termination of RNA polymerase II transcription
